# ATOH7 (atonal bHLH transcription factor 7)

Organism: Homo sapiens
Source: ChEA3 tissue library, prostate
Content: genes co-expressed with the factor in samples of this tissue

Co-expressed genes (300):
ANGPTL6, AC141272.1, RPS26P35, RP11-321E8.8, RPL31P12, RP11-76E17.1, AC011530.4, DNAAF11P1, RP11-368M16.3, PPP1R2P6, IGHV3OR16-9, AC013262.1, RAF1P1, SEPTIN10P1, RP11-17G11.1, OR5H8, KRT8P35, PRSS56, CTA-440B3.1, CTD-2560C21.1, RP11-382N13.6, RP4-576H24.4, VN1R84P, CTD-2028E8.1, RP11-278C7.2,
RLBP1, IGKV1D-33, MTND2P5, RP11-115A15.4, RP11-517A5.6, RP11-325L12.5, VDAC1P12, CTC-575C13.4, CTC-559E9.13, RP11-420K14.6, ABCD2, RP11-777F6.3, ACTG1P12, RPL30P13, CTD-2102P23.1, RPL23AP33, NPHS1, RPL9P30, RP11-331F4.4, OR4F28P, RP11-134E15.2, VN1R21P, RP11-139E19.2, FCF1P8, RP5-1049G16.4,
RP11-109G23.1, PSMA2P1, KLRC4, IGHD3-16, RP11-468N14.3, WBP1LP8, AC093899.3, RPL7L1P11, RP11-119H12.1, SUMO2P10, RPL31P58, VN1R81P, IGHV1-17, BRI3BPP1, CTD-3233P19.7, RPA2P3, RP11-106D4.3, RP11-489C13.1, BTF3L4P4, RP11-73M18.11, AC005534.6, RP11-177A2.5, CTD-2224J9.4, CTD-2561J22.2, RPL12P45,
MTCO1P7, RP1-168P16.3, RPL38P1, IGLV1-50, IL22, HTR5BP, RPS7P7, ACSM4, UBE2V2P2, RP11-313I2.6, KLRC3, RP11-667M19.1, MRPS10P2, MTATP6P15, RP11-116K4.1, IMPDH1P10, RP11-305O4.2, HNRNPMP1, RP1-7G5.5, ZDHHC4P1, RP11-87O11.1, WI2-89927D4.1, HMGN1P2, RP11-451F14.1, CTD-2566J3.2,
RP11-106J23.1, BNIP3P26, KRTAP12-2, RP11-10I6.2, OR4F16, OR4F29, AC093698.4, MEMO1P1, RP11-525G12.1, UBE2V2P1, RP11-841C19.1, RP11-187E13.3, IGHV1-68, AC010468.3, RP11-113A11.1, RP11-632K21.3, IGLV3-4, RPS27P22, RP11-331H13.1, ZNF29P, SMARCE1P4, RPL21P8, CTD-2533G20.1, RP11-480G3.1, RP4-620E11.4,
RP11-423E7.1, RP11-552O4.2, RPS16P8, RP11-665E10.3, CTD-2537L20.1, ATP5PBP1, RP3-521E19.3, RP11-861E21.3, AC133141.1, RP5-1053E7.2, CTC-471J1.10, CTD-2666L21.3, RPS6P16, IGLV2-5, PABPC1P4, NEURL2, RP11-666A8.11, AL662852.1, AL929561.1, BX248413.1, CR388407.1, CR547123.1, CR933783.1, RP11-162A12.3, IGHV3-66,
RP3-509I19.1, TIMM9P2, IGLJCOR18, RPS2P41, SMIM17, AC144530.1, EIF4EBP2P2, RP11-115M14.1, RP11-492M23.2, HMGN1P19, ITM2BP1, LLNLR-304A6.2, RP11-46I8.1, IGKJ5, S100A11P1, GDF5-AS1, RP11-566K19.12, RP11-244N20.7, RP11-56L13.4, RP11-443F16.1, IGHJ3P, RP11-861L17.2, CFL1P7, RP11-448N11.2, MS4A10,
GAPDHP19, RPL35AP31, NDUFB1P2, RP11-94P14.1, UBE2V1P2, CTC-429P9.4, MRPL49P1, RP11-673D15.9, TAF9BP1, GAPDHP2, RP11-429P7.1, RFX4, RP11-1166P10.6, CTD-2313N18.8, CENPCP1, RP11-474L23.3, KRTAP12-1, CNTF, GLIPR1L1, KRT18P27, RP11-1396O13.15, RP11-241K18.2, RP11-556O9.4, EDDM3CP, TET1P1,
OR2AJ1, RP11-366I13.3, CENPUP2, RP11-326L17.1, TIMM9P1, RPL36AP48, AC005300.5, RP11-266E8.2, AC105339.1, RSL24D1P9, MIP, RPL7L1P1, ATP1B1P1, MTND3P10, CPNE9, C16orf46, RP11-1006G14.3, DNAJC28, UBE2V1P1, TRAJ1, IGLJ2, AC104308.2, BOLA2P1, RP11-511H9.3, DLEU7,
RP11-712B9.6, CH507-152C13.4, CTD-3105H18.14, RP11-15E18.5, RP11-712L6.8, HSPA8P3, RP11-445J14.1, RP11-539G18.1, METTL21AP1, ZNF285BP, RP11-255H23.5, GNG3, SULT2A1, ZNF625-ZNF20, RP11-271C24.3, AC091069.1, RP11-568G20.2, RP11-8L18.3, RP11-269G24.8, C20orf173, RPL9P32, DUTP7, RP11-329J18.4, GS1-257G1.1, CTD-2518G19.1,
KRTAP10-13P, CFHR3, SNRPGP14, HMGB1P14, RP11-395A23.1, MTND5P15, CTD-2017C7.3, MED28P1, ZNF624, RP11-350D17.3, HMGB1P44, NPM1P17, RP11-77K12.7, RP11-10L12.2, RP11-757C15.4, PCNAP4, OR5K4, ZNF14, RP11-56H7.2, CTD-2651B20.5, OTUB2, GOLGA6L1, RP11-263K4.1, SHMT1P1, OCLM,
CRADD, RESP18, CTC-325H20.7, CTC-344H19.6, OSBPL8, RP11-29O6.2, ANO3, ZNF969P, OLAH, CTC-527H23.1, GALNT8, CPSF4L, RP11-108M11.3, MARCKSL1P2, IGHJ6, RP1-128M12.3, AQP6, RP11-54J7.2, PPP1R3D, GH1, EGLN3P1, RP11-801G16.2, KRT8P11, ATP6V0CP1, SNRPGP18
